Organism: Mus musculus
Source: Alliance of Genome Resources disease annotations
Evidence codes: IEA electronic annotation

Associated genes (1):
- Dlx3 (distal-less homeobox 3): implicated via orthology, IEA based on DLX3 (Hsa)

Disease: amelogenesis imperfecta type 4
An amelogenesis imperfecta which can has material basis in mutation in the DLX3 gene.
Identifier: DOID:0110053
Synonyms: AI4; AIHHT; Amelogenesis Imperfecta, Hypomaturation-Hypoplastic Type, with Taurodontism; amelogenesis imperfecta type IV; HYPOMATURATION-HYPOPLASTIC AMELOGENESIS IMPERFECTA WITH TAURODONTISM
Parent terms: is a autosomal dominant disease; is a amelogenesis imperfecta
